# maintenance of translational fidelity

Organism: Mus musculus
Source: Gene Ontology annotations
Aspect: biological process
Evidence codes: IBA biological aspect of ancestor; IEA electronic annotation; IMP mutant phenotype; ISO sequence orthology; ISS sequence or structural similarity

Suppression of the occurrence of translational errors, such as codon-anticodon mis-paring, during the process of translation of a protein using an mRNA template.

Genes annotated directly (3):
- Cdkal1 (CDK5 regulatory subunit associated protein 1-like 1): acts upstream of or within, IMP (occurs in type B pancreatic cell; occurs in pancreas) PMID:21841312 | involved in, IBA
- Rps12 (ribosomal protein S12): involved in, IBA
- Rps23 (ribosomal protein S23): involved in, ISS; IEA; ISO

Identifier: GO:1990145
Parent terms: is a macromolecule biosynthetic process; part of translation
